Joint laxity
Homo sapiens, Enrichr library DisGeNET

Set type: genes associated with a disease
Resource: https://www.disgenet.org

Genes (92):
- ACAN (aggrecan)
- ADAMTS2 (ADAM metallopeptidase with thrombospondin type 1 motif 2)
- ADNP (activity dependent neuroprotector homeobox)
- AGA (aspartylglucosaminidase)
- ARID1B (AT-rich interaction domain 1B)
- ATP6V1E1 (ATPase H+ transporting V1 subunit E1)
- ATP7A (ATPase copper transporting alpha)
- B3GALT6 (beta-1,3-galactosyltransferase 6)
- B3GAT3 (beta-1,3-glucuronyltransferase 3)
- B3GLCT (beta 3-glucosyltransferase)
- B4GALT7 (beta-1,4-galactosyltransferase 7)
- C1R (complement C1r)
- CANT1 (calcium activated nucleotidase 1)
- CBL (Cbl proto-oncogene)
- CDC45 (cell division cycle 45)
- CHST14 (carbohydrate sulfotransferase 14)
- CHST3 (carbohydrate sulfotransferase 3)
- COL1A1 (collagen type I alpha 1 chain)
- COL1A2 (collagen type I alpha 2 chain)
- COL3A1 (collagen type III alpha 1 chain)
- COL5A1 (collagen type V alpha 1 chain)
- COL5A3 (collagen type V alpha 3 chain)
- COL6A1 (collagen type VI alpha 1 chain)
- COL6A2 (collagen type VI alpha 2 chain)
- COL6A3 (collagen type VI alpha 3 chain)
- COMP (cartilage oligomeric matrix protein)
- CREBBP (CREB binding lysine acetyltransferase)
- CUL4B (cullin 4B)
- DCHS1 (dachsous cadherin-related 1)
- DCPS (decapping enzyme, scavenger)
- DDRGK1 (DDRGK domain containing 1)
- EFNB1 (ephrin B1)
- ELN (elastin)
- EP300 (EP300 lysine acetyltransferase)
- ERMARD (ER membrane associated RNA degradation)
- FAT4 (FAT atypical cadherin 4)
- FBLN5 (fibulin 5)
- FBN1 (fibrillin 1)
- FKBP10 (FKBP prolyl isomerase 10)
- FLNB (filamin B)
- FMR1 (fragile X messenger ribonucleoprotein 1)
- FN1 (fibronectin 1)
- GALNS (galactosamine (N-acetyl)-6-sulfatase)
- GATA1 (GATA binding protein 1)
- GLB1 (galactosidase beta 1)
- HERC1 (HECT and RLD domain containing E3 ubiquitin protein ligase family member 1)
- HNRNPH2 (heterogeneous nuclear ribonucleoprotein H2)
- HOXB9 (homeobox B9)
- IFT122 (intraflagellar transport 122)
- IFT43 (intraflagellar transport 43)
- KCNJ2 (potassium inwardly rectifying channel subfamily J member 2)
- KIF22 (kinesin family member 22)
- LTBP4 (latent transforming growth factor beta binding protein 4)
- MAP3K7 (mitogen-activated protein kinase kinase kinase 7)
- MED12 (mediator complex subunit 12)
- MLXIPL (MLX interacting protein like)
- NONO (non-POU domain containing octamer binding)
- NOTCH2 (notch receptor 2)
- NPR2 (natriuretic peptide receptor 2)
- NSD1 (nuclear receptor binding SET domain protein 1)
- ORC1 (origin recognition complex subunit 1)
- OTX2 (orthodenticle homeobox 2)
- P3H1 (prolyl 3-hydroxylase 1)
- PAX2 (paired box 2)
- PIK3CA (phosphatidylinositol-4,5-bisphosphate 3-kinase catalytic subunit alpha)
- PIK3R1 (phosphoinositide-3-kinase regulatory subunit 1)
- PLOD1 (procollagen-lysine,2-oxoglutarate 5-dioxygenase 1)
- POGZ (pogo transposable element derived with ZNF domain)
- PORCN (porcupine O-acyltransferase)
- RET (ret proto-oncogene)
- RMRP (RNA component of mitochondrial RNA processing endoribonuclease)
- RYR1 (ryanodine receptor 1)
- SEC23A (SEC23 homolog A, COPII component)
- SERPINF1 (serpin family F member 1)
- SERPINH1 (serpin family H member 1)
- SIN3A (SIN3 transcription regulator family member A)
- SKI (SKI proto-oncogene)
- SLC2A10 (solute carrier family 2 member 10)
- SLC39A13 (solute carrier family 39 member 13)
- SLC6A9 (solute carrier family 6 member 9)
- SMAD3 (SMAD family member 3)
- SRCAP (Snf2 related CREBBP activator protein)
- TCTN3 (tectonic family member 3)
- TGDS (TDP-glucose 4,6-dehydratase)
- TGFBR2 (transforming growth factor beta receptor 2)
- TMEM165 (transmembrane protein 165)
- TNXB (tenascin XB)
- UBR1 (ubiquitin protein ligase E3 component n-recognin 1)
- USP9X (ubiquitin specific peptidase 9 X-linked)
- WDR35 (WD repeat domain 35)
- XYLT1 (xylosyltransferase 1)
- ZNF469 (zinc finger protein 469)
